# Hemicrania

Organism: Homo sapiens
Source: DisGeNET, curated associations
Class: Sign or Symptom

Associated genes (5):
- CSF3 (colony stimulating factor 3): score 0.30; CTD; 1 papers
- GNRH1 (gonadotropin releasing hormone 1): score 0.30; CTD; 1 papers
- IFNA2 (interferon alpha 2): score 0.30; CTD; 1 papers
- IL6 (interleukin 6): score 0.30; CTD; 1 papers
- OXT (oxytocin/neurophysin I prepropeptide): score 0.30; CTD; 1 papers

UMLS: C0877781
